Transcription factor: THAP7 (THAP domain containing 7)
Species: Homo sapiens
Database: ChEA3 tissue library, innate immunity
Content: genes co-expressed with the factor in samples of this tissue

Co-expressed genes (300):
BOLA2B, UQCR10, CWC15, SMIM7, MED31, ZBTB49, RCE1, SMUG1, FAM174C, BSG, TMA16, ANKRD39, ALDH4A1, LRRC47, ZHX1-C8orf76, NCBP2AS2, SCAMP3, ING2, CLYBL, NAXE, SUGT1P3, PCBD1, SDR39U1, RNF121, RP11-1021N1.1,
ERG28, ALG1, NTNG1, EMC7, TMED4, AC104532.2, SIGLEC17P, STRA13, HCG4P5, XXBAC-BPG181M17.5, C2orf69, VAMP3, SHLD3, SNAPC5, RRAS, TNNI2, AC027612.6, RNASEL, EPM2A, SUMF2, UBXN8, SRD5A3, PSMG2, LRPAP1, COMMD2,
ISCU, UBA3, CSTF1, SLC35E4, FKBP7, TOR1A, PNPLA3, IDNK, NUDT8, VPS33B, AC018755.18, SLC35B1, DPCD, TATDN1, INTS15, ECHS1, PPP2R1B, ALDH1B1, MED29, ERCC3, TSLIG2, RP11-613M10.9, ZNF708, MED8, HEATR3,
RPP14, SIGLEC11, LRRC37A5P, HMGN2P4, PREB, PDCD2L, ZNF43, PPIB, MOK, DRG2, STBD1, TMEM14B, DEMA1, IVNS1ABP, FDX1, INHCAP, THAP4, RAB8A, MTCO1P15, FKBP1C, C15orf61, MS4A4A, CCDC25, SIGLEC7, GTF2H1,
PMS2P4, GAPDHP61, STX16, ABHD14A-ACY1, AAMP, CDK2AP2, TMEM35B, PFDN2, SETD9, NOP16, ATG4C, CCDC107, HINT2, G6PC3, SPATA20, ZNF713, IFI27L1, EGLN1P1, MESD, MAP10, NPAT, UBE2L5, LSM2, AP1S1, C9orf85,
CDIP1, TXNDC9, EDEM2, MMGT1, SERGEF, ARV1, ADK, MAN2B2, QPCT, FDX2, IMP3, HGH1, HSPA14, HIBCH, IER3IP1, C19orf25, TMSB4XP4, GOPC, GLYCTK, CRIPT, LAIR1, PPP1CA, ZNF343, ANGEL1, DUSP28,
DEPDC7, COQ8B, RPS19BP1, CTDSPL2, C11orf58, DPH3, RAB11A, ACTR1B, TMEM42, CNNM3, HYAL2, PIP4P2, ZNF35, CYB5R1, AC000367.1, TIMM10B, POLR2H, IGFBP6, TCEAL1, ZDHHC21, AIF1, RARS1, TTI1, PCYOX1, EMC1,
LSM4, SLC39A9, HAGH, PIGBOS1, MBIP, DZANK1, TRMT112, WDFY1, AIG1, CEP43, CCDC106, CCDC34, PGA3, GGH, GOT2, NSUN4, SNHG33, POMC, TSPAN12, PIK3R1, IPO5P1, PIP5KL1, MPC1, SCIMP, MIPEPP3,
MRS2, PLEKHA3, ATG12, MTATP8P2, MCAM, ABCC6P1, PSMD7, LIN54, YKT6, TMEM143, GSTT1, UNC50, SPIN2B, ABCC11, PANK2, POTEJ, MADCAM1, ZNF420, ATP6V1E1, MAIP1, TXNDC12, TAF12, HCFC1R1, AMDHD1, GINM1,
PSMD13, HSD17B1, POLM, RPL23P2, DCTPP1, RP11-20I23.3, ZNF737, KDSR, PMVK, UTP3, MARK2, POLE4, SDF2, ABHD16A, PMS1, BOLA2, NTAQ1, TOMM6, SELENOT, CTD-3092A11.1, RP11-43F13.1, ARCN1, LPCAT4, PMS2P7, EIF1AY,
SH3RF2, CTSO, CD99, CTSV, RP11-80H5.5, GARIN5A, CREG1, DORIP1, LDLRAD3, ZMYND12, MYG1, POLDIP2, NDUFC1, PIGF, ARL16, CDA, CFAP68, CHIC2, R3HCC1L, TPCN2, GPR143, RAB14, SUMO1, HTR7P1, OGFOD2,
MRGPRF, LL22NC03-23C6.15, MTND4LP16, RP11-666A1.7, RP11-993B23.1, CDY14P, CDY23P, NCSTNP1, RP11-21I4.4, SPRR2C, USP9YP17, RP11-42L13.2, RP11-467L19.6, AL137164.1, CTC-457E21.7, RP11-192I24.1, RP11-443C10.3, RP11-90P16.2, RP4-730D4.1, RP6-29D12.2, ZYXP1, ABC12-47043100G14.2, AC005042.1, AC005176.1, AC006499.9
